Protein Kinase Inhibitor Activity (GO:0004860)
Homo sapiens, Enrichr library GO Molecular Function 2026

Set type: genes annotated to a Gene Ontology molecular function
Resource: http://www.geneontology.org/

Genes (65):
- SH3BP5L (SH3 binding domain protein 5 like)
- ANKLE2 (ankyrin repeat and LEM domain containing 2)
- PAK1IP1 (PAK1 interacting protein 1)
- ITPRIP (inositol 1,4,5-trisphosphate receptor interacting protein)
- SNCA (synuclein alpha)
- DEPTOR (DEP domain containing MTOR interacting protein)
- CDKN1A (cyclin dependent kinase inhibitor 1A)
- TESK1 (testis associated actin remodelling kinase 1)
- CEP43 (centrosomal protein 43)
- PREX1 (phosphatidylinositol-3,4,5-trisphosphate dependent Rac exchange factor 1)
- CAV1 (caveolin 1)
- YWHAB (tyrosine 3-monooxygenase/tryptophan 5-monooxygenase activation protein beta)
- GSTP1 (glutathione S-transferase pi 1)
- CDKN1B (cyclin dependent kinase inhibitor 1B)
- AKT1S1 (AKT1 substrate 1)
- NCK1 (NCK adaptor protein 1)
- PYDC1 (pyrin domain containing 1)
- PRKCH (protein kinase C eta)
- LRP6 (LDL receptor related protein 6)
- AKT1 (AKT serine/threonine kinase 1)
- PARVA (parvin alpha)
- SOCS1 (suppressor of cytokine signaling 1)
- GMFG (glia maturation factor gamma)
- HTRA2 (HtrA serine peptidase 2)
- SOCS3 (suppressor of cytokine signaling 3)
- NPM1 (nucleophosmin 1)
- SH3BP5 (SH3 domain binding protein 5)
- DNAJC3 (DnaJ heat shock protein family (Hsp40) member C3)
- TRIB1 (tribbles pseudokinase 1)
- RACK1 (receptor for activated C kinase 1)
- GSKIP (GSK3B interacting protein)
- TAOK3 (TAO kinase 3)
- HSPA5 (heat shock protein family A (Hsp70) member 5)
- SPRY1 (sprouty RTK signaling antagonist 1)
- SPRY4 (sprouty RTK signaling antagonist 4)
- IBTK (inhibitor of Bruton tyrosine kinase)
- NOLC1 (nucleolar and coiled-body phosphoprotein 1)
- DUSP22 (dual specificity phosphatase 22)
- TRIB3 (tribbles pseudokinase 3)
- DUSP19 (dual specificity phosphatase 19)
- SMCR8 (SMCR8-C9orf72 complex subunit)
- INKA1 (inka box actin regulator 1)
- MAPK8IP1 (mitogen-activated protein kinase 8 interacting protein 1)
- PRKRIP1 (PRKR interacting protein 1)
- LILRB4 (leukocyte immunoglobulin like receptor B4)
- PPP1R1B (protein phosphatase 1 regulatory inhibitor subunit 1B)
- PREX2 (phosphatidylinositol-3,4,5-trisphosphate dependent Rac exchange factor 2)
- MBIP (MAP3K12 binding inhibitory protein 1)
- MACROH2A1 (macroH2A.1 histone)
- GMFB (glia maturation factor beta)
- SPRED1 (sprouty related EVH1 domain containing 1)
- HEXIM1 (HEXIM P-TEFb complex subunit 1)
- ATAD3A (ATPase family AAA domain containing 3A)
- QARS1 (glutaminyl-tRNA synthetase 1)
- DUS2 (dihydrouridine synthase 2)
- CIT (citron rho-interacting serine/threonine kinase)
- SPRY3 (sprouty RTK signaling antagonist 3)
- RPTOR (regulatory associated protein of MTOR complex 1)
- CIB1 (calcium and integrin binding 1)
- PPEF2 (protein phosphatase with EF-hand domain 2)
- RASIP1 (Ras interacting protein 1)
- INKA2 (inka box actin regulator 2)
- SPRED2 (sprouty related EVH1 domain containing 2)
- SPRY2 (sprouty RTK signaling antagonist 2)
- PTPRC (protein tyrosine phosphatase receptor type C)
